Organism: Candida parapsilosis CDC317
Source: Gene Ontology annotations
Aspect: molecular function
Evidence codes: IEA electronic annotation

Genes annotated directly: enables, IEA (10):
CPAR2_204530, CPAR2_207040, CPAR2_214110, CPAR2_302190, CPAR2_403970, CPAR2_801060, SUA71, TBP1, TFA1, TFG1

GO term: RNA polymerase II general transcription initiation factor activity
A general transcription initiation factor activity that contributes to transcription start site selection and transcription initiation of genes transcribed by RNA polymerase II. The general transcription factors for RNA polymerase II include TFIIB, TFIID, TFIIE, TFIIF, TFIIH and TATA-binding protein (TBP). In most species, RNA polymerase II transcribes all messenger RNAs (mRNAs), most untranslated regulatory RNAs, the majority of the snoRNAs, four of the five snRNAs (U1, U2, U4, and U5), and other small noncoding RNAs. For some small RNAs there is variability between species as to whether it is transcribed by RNA polymerase II or RNA polymerase III. However there are also rare exceptions, such as Trypanosoma brucei, where RNA polymerase I transcribes certain mRNAs in addition to its normal role in rRNA transcription.
Identifier: GO:0016251
Synonyms: basal RNA polymerase II transcription factor activity; general RNA polymerase II transcription factor activity; GTF2 activity
Parent terms: is a general transcription initiation factor activity
